Transcription factor: ZSCAN18 (zinc finger and SCAN domain containing 18)
Species: Homo sapiens
Database: TFLink, small- and large-scale evidence

Targets (43):
- ARHGAP24 (Rho GTPase activating protein 24)
- ATP5MF (ATP synthase membrane subunit f)
- ATP5MF-PTCD1 (ATP5MF-PTCD1 readthrough)
- BRWD3 (bromodomain and WD repeat domain containing 3)
- CABIN1 (calcineurin binding protein 1)
- CALM1 (calmodulin 1)
- CALM2 (calmodulin 2)
- CALM3 (calmodulin 3)
- CASC3 (CASC3 exon junction complex subunit)
- CCN1 (cellular communication network factor 1)
- CDC42EP4 (CDC42 effector protein 4)
- CDKN2A (cyclin dependent kinase inhibitor 2A)
- CNTNAP2 (contactin associated protein 2)
- CPSF2 (cleavage and polyadenylation specific factor 2)
- DCP1A (decapping mRNA 1A)
- DHX33 (DEAH-box helicase 33)
- DRG2 (developmentally regulated GTP binding protein 2)
- FCHSD2 (FCH and double SH3 domains 2)
- GBA1 (glucosylceramidase beta 1)
- GOLM2 (golgi membrane protein 2)
- GSTCD (glutathione S-transferase C-terminal domain containing)
- INTS12 (integrator complex subunit 12)
- KAT6A (lysine acetyltransferase 6A)
- KDM1A (lysine demethylase 1A)
- KLHDC9 (kelch domain containing 9)
- MTF2 (metal response element binding transcription factor 2)
- NDUFB1 (NADH:ubiquinone oxidoreductase subunit B1)
- NOP16 (NOP16 nucleolar protein)
- PPP5D1P (PPP5 tetratricopeptide repeat domain containing 1, pseudogene)
- PPP6R1 (protein phosphatase 6 regulatory subunit 1)
- PTCD1 (pentatricopeptide repeat domain 1)
- RBFOX2 (RNA binding fox-1 homolog 2)
- RNF220 (ring finger protein 220)
- SMAP2 (small ArfGAP2)
- SMARCD2 (SWI/SNF related BAF chromatin remodeling complex subunit D2)
- SMG7 (SMG7 nonsense mediated mRNA decay factor)
- SRFBP1 (serum response factor binding protein 1)
- STAT6 (signal transducer and activator of transcription 6)
- STX6 (syntaxin 6)
- TCF3 (transcription factor 3)
- TSEN15 (tRNA splicing endonuclease subunit 15)
- UBC (ubiquitin C)
- ZKSCAN2 (zinc finger with KRAB and SCAN domains 2)
